tRNA (5-carboxymethyluridine(34)-5-O)-methyltransferase activity
Xenopus laevis, Gene Ontology annotations

Catalysis of the reaction: 5-(carboxymethyl)uridine34 in tRNA + S-adenosyl-L-methionine = 5-(2-methoxy-2-oxoethyl)uridine34 in tRNA + S-adenosyl-L-homocysteine. The methylation occurs on the modified base.

Identifier: GO:0106335
Parent terms: is a tRNA (uridine) methyltransferase activity
Aspect: molecular function
Evidence codes: IEA electronic annotation

Genes annotated directly (1):
- alkbh8.S (alkB homolog 8, tRNA methyltransferase S homeolog): enables, IEA
